# VSX2 (visual system homeobox 2)

Organism: Homo sapiens
Source: ChEA3 tissue library, skin
Content: genes co-expressed with the factor in samples of this tissue

Co-expressed genes (300):
MTND1P35, RP11-23J9.3, GHSR, CYP4F9P, SALL4P6, LLNLR-304A6.2, TRPM5, PIP5K1B, RP11-40B20.1, OR5AK1P, PPDPFL, DUX4L16, RP11-374M1.11, RP11-241F15.5, CLCP1, ADGRF5P2, OR2B7P, RP11-395I6.1, NDUFA5P10, AC017028.1, RP11-701B6.1, RP1-47A17.1, FAM166AP4, RP11-781M16.1, TPST2P1,
PAX7, RP11-693I21.1, AC243790.1, BSNDP3, CTD-2258A20.3, AOX3P, RNASEH1P1, TUBA5P, LY6H, EZHIP, DUX4L52, CTC-260E6.7, ACTN3, GPR139, RTP1, OR1P1, RP11-341G5.2, SBK3, CH507-9B2.2, FOXI2, NANOS2, RP11-1379J22.7, CICP24, HLA-DPA3, FGF21,
RP11-8L8.1, OR4A13P, TRPC6P1, MARK2P14, CELA1, KLF2P3, REG1A, RP11-529A4.12, KCNK10, RP4-630C24.1, SLC25A20P1, ASB10, CLUHP1, RP11-399L7.3, ENPP7P9, RP11-88L20.1, RP11-627K11.5, RP5-1014O16.1, HBBP1, RP5-1014O16.9, TNP2, RBMY2XP, TSPY1, COX6B1P2, UBQLN1P1,
MTCO1P52, TSPY13P, AC016696.1, FKBP4P8, CTD-2358C21.2, PROP1, ARAFP1, CTA-369K23.1, WFDC9, RP11-81A1.8, IGHD3-16, RPS12P10, IGHV1OR16-1, OR8I1P, SPAG11A, RP11-232A1.2, REG3A, OPN1LW, CICP8, RP11-688D15.2, RP11-393N21.1, AC005626.3, MTCO2P32, C7orf33, OR5G1P,
RP11-775E10.1, RP1-13D10.2, OR2A12, OR13A1, RP11-131M6.3, CTC-369M3.1, VENTXP7, SAGE4P, GRPEL2P3, TSPY11P, SIGLECL1, RP11-386M24.5, RP11-632K21.6, RPS29P26, RP11-598O8.1, RP11-747H12.1, RP5-1025A1.2, AC079325.6, GP9, AP005242.1, OR10D5P, RP11-294C11.7, TBATA, SLC29A4P2, MTCO1P30,
MEP1AP4, CAPNS1P1, RP11-432M8.5, RP1-202I21.3, OR2M5, OR2T7, SIGLEC28P, ZNF847P, RP11-203M5.6, AC026369.1, IL31, GSX1, FEM1AP4, RP11-548K12.5, IRF5P1, OR5J1P, RP11-597A11.3, PABPC1P8, RPL6P5, CEACAM20, MRPS16P2, CBLN2, CD177P1, RP11-146P2.1, TKTL2,
PTBP1P, ATP5F1AP4, AP000889.1, USP17L10, MMP26, CICP17, WASF1P1, LL22NC03-23C6.15, PGBD4P1, AF146191.8, USP17L11, CTC-422A18.1, PRR23D1, RP11-147B8.4, CACNG3, LL22NC03-84E4.13, OR8D4, OR5B2, TRPC7, GLDCP1, PRR23D2, ABHD17AP8, RP11-14I2.2, RP11-438O11.1, CH507-254M2.6,
MTND4P2, LCNL1, SRMP1, RP11-361M10.3, AC136616.3, IGKV2-23, OR10C1, HTR6, TSPY8, YBX1P5, IGHVIV-44-1, NXPE2P1, CACNG2, CDC14C, CRIPTOP5, RP11-432M8.21, KRT18P16, CEACAMP5, MOXD2P, NDUFA3P6, RP11-670N15.2, RP11-419N10.5, PHB1P20, OR8K2P, OR5T2,
RP11-12A20.8, CTB-60E11.11, AC006335.6, NPAP1P7, OR6Y1, SIX6, CLUHP5, RP3-406A7.1, IMMP1LP3, RP3-369A17.2, IGHV3-76, NBPF21P, SALL1P1, GPR152, PPP1R10P1, RP11-548K12.7, RP11-420K14.2, OR2L9P, Z95704.3, RP11-432M8.4, AC018865.5, ATP6V1G1P2, VN1R32P, RP11-504E21.1, MC3R,
RP11-321E2.6, RP1-298M8.1, CDK2AP2P2, CTRB1, RP11-812E19.12, KRT125P, HTR3C, SPANXN1, RP11-472G23.3, RP11-310K10.1, MRPS31P1, RP11-665E10.1, FAM90A24, DMP1, RP11-1315F8.2, CDY2B, IGKV2D-14, CCDC87, CIB3, ANHX, IGKV1D-37, FLRT1, RP11-960H2.1, RP11-478C6.1, OPALIN,
LINGO4, AC026150.6, OR56A4, GABRB2, TTTY25P, CTD-2557P19.4, TEX14BP, TLR9, OR7E93P, RP11-1236K1.8, REXO1L6P, ISM2, RBMY1A1, CTD-2267D19.7, ITIH1, OR52Y1P, OR5AP2, OR3B1P, ARF1P1, RP11-567B20.2, CT476828.21, CT476828.5, NXPH3, TRBV15, C20orf173,
IL25, ANKRD60, CDY7P, RP11-91K8.4, RP11-97I14.1, RP11-45H22.1, REG3G, TSPY12P, TUBB7P, SLC15A5, OR5AN2P, AC018712.2, RP11-293F5.8, REG4, HNRNPA1P9, GOLGA8K, OR2AE1, RP11-92C4.4, CA5AP1, NBEAP1, RP11-441G8.1, MUC2, RP11-368M16.6, OR13Z1P, ADGRA1
